Phenotype: Calcium nephrolithiasis
Species: Homo sapiens
Database: Human Phenotype Ontology gene annotations
Description: The presence of calcium-containing calculi (stones) in the kidneys.
Identifier: HP:0004724
Synonyms: Ca kidney stone; Ca nephrolithiasis; Ca2+ kidney stone; Ca2+ nephrolithiasis; Calcium kidney stone
Parent terms: is a Kidney stone
Child terms with annotated genes: Calcium oxalate nephrolithiasis (17)

Genes with this phenotype in their diseases (2):
- SLC34A2 (solute carrier family 34 member 2): Pulmonary alveolar microlithiasis (ORPHA:60025, very rare)
- SLC34A3 (solute carrier family 34 member 3): hereditary hypophosphatemic rickets with hypercalciuria (OMIM:241530)

Further genes annotated to more specific terms (17):
- ADCY10 (adenylate cyclase 10)
- AGXT (alanine--glyoxylate aminotransferase)
- ALG5 (ALG5 dolichyl-phosphate beta-glucosyltransferase)
- ALG9 (ALG9 alpha-1,2-mannosyltransferase)
- BICC1 (BicC family RNA binding protein 1)
- DNAJB11 (DnaJ heat shock protein family (Hsp40) member B11)
- GANAB (glucosidase II alpha subunit)
- GRHPR (glyoxylate and hydroxypyruvate reductase)
- HOGA1 (4-hydroxy-2-oxoglutarate aldolase 1)
- IFT140 (intraflagellar transport 140)
- NEK8 (NIMA related kinase 8)
- OPLAH (5-oxoprolinase, ATP-hydrolysing)
- PKD1 (polycystin 1, transient receptor potential channel interacting)
- PKD2 (polycystin 2, transient receptor potential cation channel)
- SLC26A1 (solute carrier family 26 member 1)
- SLC36A2 (solute carrier family 36 member 2)
- TBC1D7 (TBC1 domain family member 7)
